# HAX1 (HCLS1 associated protein X-1)

Organism: Homo sapiens
Source: RegNetwork

Targets (13):
YWHAQ, HCLS1, KIAA0513, DGKD, PKD2, ATP2A2, CTTN, SVIL, ABCB1, EIF3F, ABCB11, ABCB4, IL1A
